positive regulation of miRNA-mediated gene silencing
Gallus gallus, Gene Ontology annotations

A process that activates or increases the frequency, rate or extent of gene silencing by a microRNA (miRNA).

Identifier: GO:2000637
Synonyms: positive regulation of gene silencing by miRNA; positive regulation of microRNA-mediated gene silencing
Parent terms: is a regulation of miRNA-mediated gene silencing; is a positive regulation of post-transcriptional gene silencing by RNA
Regulates: positively regulates miRNA-mediated post-transcriptional gene silencing
Child terms with annotated genes: positive regulation of miRNA processing (3)
Aspect: biological process
Evidence codes: IEA electronic annotation; ISS sequence or structural similarity

Genes annotated directly (4):
- PUM1 (pumilio RNA binding family member 1): involved in, ISS
- FMR1 (Fragile X messenger ribonucleoprotein 1): involved in, IEA
- FXR1 (FMR1 autosomal homolog 1): involved in, IEA
- PUM2 (pumilio RNA binding family member 2): involved in, IEA

Further genes annotated to more specific terms (3):
BMP4, A0A8V0ZRA9, DGCR8
